GO term: NAD(P)H oxidase H2O2-forming activity
Species: Arabidopsis thaliana
Database: Gene Ontology annotations
Description: Catalysis of the reaction: NAD(P)H + H+ + O2 = NAD(P)+ + H2O2.
Identifier: GO:0016174
Parent terms: is a oxidoreductase activity, acting on NAD(P)H, oxygen as acceptor
Aspect: molecular function
Evidence codes: IBA biological aspect of ancestor; IMP mutant phenotype; TAS traceable author statement

Genes annotated directly (4):
- RBOH F (respiratory burst oxidase protein F): enables, TAS PMID:12773379; IMP PMID:19726575; IBA
- RBOHB (respiratory burst oxidase-like protein): enables, IMP PMID:19761445; IBA
- RBOHD (respiratory burst oxidase homologue D): enables, TAS PMID:15608336; IMP PMID:19726575; IBA
- RHD2 (NADPH/respiratory burst oxidase protein D): enables, IMP PMID:12660786; IBA

Genes annotated directly: enables, IBA (6):
- AT1G19230 (Riboflavin synthase-like superfamily protein)
- AT3G45810 (ferric reductase-like transmembrane component family protein)
- AT4G11230 (Riboflavin synthase-like superfamily protein)
- AT4G25090 (Riboflavin synthase-like superfamily protein)
- AT5G60010 (ferric reductase-like transmembrane component family protein)
- RBOHA (respiratory burst oxidase homolog A)
